Organism: Sus scrofa
Source: Gene Ontology annotations
Aspect: molecular function
Evidence codes: IEA electronic annotation

Genes annotated directly: enables, IEA (5):
MTHFD2 NCEH1 RELA SLC34A2 STAT5A

GO term: phosphate ion binding
Binding to a phosphate ion.
Identifier: GO:0042301
Parent terms: is a anion binding
